# hsa-miR-20b-5p (part 3 of 3)

Organism: Homo sapiens
Source: DIANA-TarBase v9

Targets supported by PAR-CLIP, continued:
HMGA1, HMGCL, HMGCR, HMMR, HMX3, HNRNPH1, HNRNPU, HS3ST5, HSD17B7, HVCN1, HYCC1, IDH1, IFIT5, IGBP1, IGSF10, IL17RC, IL1R1, ILRUN, INHBA, IP6K2, IRF1, IRF4, ITGB1, ITGB4, IVD,
JADE2, JADE3, JMJD1C, JRKL, KCNB1, KCNG3, KCNH1, KCNH8, KCTD13, KIF12, KIF2C, KLC1, KLF13, KLHL23, KLHL28, KMT2E, KNL1, KPNA2, KRT81, KYNU, LACTB2, LAMP3, LARGE2, LCE1A, LCK,
LGALSL, LIN28A, LIPH, LITAF, LMCD1, LMNB2, LOC128125816, LPAR6, LPIN2, LRIF1, LRP11, LSS, LTV1, LYRM4, LZTS3, MAK16, MAP4, MARVELD2, MBD5, MC1R, MCCC1, MCF2L, MCFD2, MCL1, MCM10,
MCMBP, MED1, METTL23, MFAP3, MKLN1, MLX, MMP14, MOB1B, MOGS, MORC2, MOSMO, MPHOSPH10, MRPL18, MRPL19, MRPL22, MRPL39, MRPL43, MRRF, MRS2, MT-ND3, MTCP1, MTERF4, MTMR2, MTPAP, MTTP,
MVB12B, MXD1, MYBPC3, MYH13, NAA40, NACC1, NADK, NARS1, NCK2, NDEL1, NECTIN1, NEIL3, NET1, NHSL1, NKAPD1, NMD3, NMT1, NMUR2, NOCT, NPC1L1, NT5C1B-RDH14, NUBP1, NUCLEOLIN, NUDT16, NUDT19,
NUP107, NUP42, NUP54, NUP98, OCIAD2, OPN3, OR7C2, ORAI1, OSBPL11, OTUD4, OTX1, OXA1L, P3H3, PAFAH1B2, PARD6B, PARD6G, PARP16, PAWR, PAXBP1, PCGF1, PCLAF, PCYT1A, PDCD1LG2, PDCD6, PDCD7,
PDE3B, PDE4DIP, PDIA6, PDPK1, PER2, PER3, PEX11B, PFDN2, PGBD2, PHACTR2, PHTF1, PI3, PIK3C2A, PIK3R5, PIP4P1, PIPOX, PLEKHB2, PLPP3, PLPP5, PLS1, PNKD, PNMA5, PNPLA6, PON1, POSTN,
POU2AF1, PPIA, PPIB, PPIF, PPL, PPP1R27, PRCP, PRDM14, PRLR, PROSER1, PRR5, PRXL2B, PSEN1, PSMB5, PSME3IP1, PTER, PTK7, PTPDC1, PTPN14, PTPN2, PUDP, PXYLP1, RAB11A, RAB1A, RAB2A,
RAB3D, RAG1, RALGPS2, RARA, RASSF8, RB1, RBBP8, RCN1, RELL1, RERE, REST, RFC1, RFX8, RGP1, RHOF, RIPOR2, RNF111, RNF149, RNF157, RNF170, RNF38, RNF44, RNF6, RNH1, ROS1,
RP1, RPL11, RPL17-C18orf32, RPL35A, RPL36AL, RPLP1, RPP40, RRM2, RRN3, RRP36, RSL24D1, RTN4, RUNX1, RUNX3, S100A16, S100A4, S100P, SALL4, SAMD9L, SAT2, SAV1, SDC1, SDHAF2, SDR16C5, SELENOI,
SEM1, SEMA3F, SERF2, SERTAD2, SFR1, SGPL1, SH2B3, SHFL, SIRAL2, SKP2, SLAMF1, SLC16A13, SLC22A3, SLC24A1, SLC25A25, SLC2A14, SLC2A4RG, SLC60A2, SLC6A3, SLC6A9, SLC8B1, SMARCAL1, SNAP29, SNAPC2, SNRK,
SNX19, SNX9, SOCS3, SOS1, SP100, SPC25, SPMIP1, SPMIP4, SPR, SQLE, SQSTM1, SRC, SRPK1, SRRM1, STARD10, STAT5A, STEAP1, STIL, STK17A, STK24, STMN1, STX6, SUMF1, TAB2, TAGAP,
TAPBP, TATDN1, TBC1D10C, TBX15, TBX19, TCIRG1, TENT5A, TET2, TGFB1I1, TGM1, TGM2, THEM4, THUMPD1, TJP2, TLK2, TLR1, TLR4, TM4SF1, TMA16, TMCO1, TMEM123, TMEM182, TMEM214, TMEM242, TMEM25,
TMEM41A, TMEM45A, TMEM64, TMEM68, TMF1, TMPPE, TNFAIP3, TNFRSF8, TNFSF11, TNFSF13B, TNRC6A, TOR1AIP1, TOR1AIP2, TPD52, TPX2, TRADD, TRAM2, TRIB3, TRIM22, TRIM35, TRIM4, TRIQK, TSG101, TSLIG3A, TSN,
TSPAN31, TTC21A, TTC31, TUBA1C, TUBD1, UBASH3A, UBC, UBE2D3, UBE2Q2, UBE2R2, UBXN8, UCP3, UFM1, USP6NL, UTP23, VCL, VGLL4, VPS11, VPS26C, VTI1B, WASF2, WDFY4, WDR12, WDR37, WNT7B,
XBP1, XIRP2, XRRA1, ZBED8L, ZBTB40, ZCCHC3, ZDHHC18, ZDHHC6, ZEB1, ZFAND1, ZFAND4, ZFP62, ZFP82, ZGRF1, ZHX1-C8orf76, ZKSCAN5, ZKSCAN8, ZMAT3, ZNF2, ZNF202, ZNF217, ZNF267, ZNF284, ZNF318, ZNF354B,
ZNF394, ZNF417, ZNF429, ZNF460, ZNF473, ZNF490, ZNF518A, ZNF543, ZNF549, ZNF551, ZNF561, ZNF614, ZNF681, ZNF737, ZNF800, ZNF813, ZNF845, ZNF850, ZNF891, ZNF91, ZNF92

Targets supported by PAR-CLIP, RNA-Seq (336):
AAAS, ABHD5, ACTG1, ADA, ADAM15, ADAM19, AKAP17A, AKIRIN2, AKR7A2, ANAPC11, ANKLE2, ANKRD16, ANXA3, AR, ARIH2, ASB6, ATAD3A, ATF3, ATP5IF1, ATP5MC2, AUNIP, AUP1, B3GNT5, BABAM2, BCAT2,
BCL7B, BCS1L, BEND4, BID, BSCL2, C12orf75, C19orf47, C3orf38, C9orf40, CALCOCO1, CAV2, CBX8, CC2D1A, CCDC137, CCDC97, CD101, CD320, CDCA5, CDCA8, CDK2AP2, CDT1, CECR2, CENPB, CENPV, CFAP184,
CFL1, CHAC2, CHAMP1, CHLSN, CHURC1, CIB2, CLPTM1L, CLUH, COL2A1, COL6A1, COLQ, COMMD6, COPS7A, CREB5, CTU1, CXorf38, CYP1B1, DAB2, DBNL, DCTN4, DDR2, DDX54, DKC1, DMAC2, DSCC1,
DSE, DUS3L, DUSP18, DUSP4, DYRK3, EIF3I, EIF3K, ELAVL1, ELF4, ELK1, ELL, EMC10, EMD, EMG1, ENSA, ENTR1, EPS15L1, FAM50B, FAM53C, FASTK, FBXL3, FBXO46, FHIP1B, FHIP2B, FKBP4,
FLRT3, FOXI3, FOXM1, FTSJ1, FZD1, GALNT3, GALNT7, GCNT1, GEMIN4, GJA3, GNG12, GNPDA1, GPATCH3, GPR137, GPR137B, GRB14, GRWD1, GYG1, HASPIN, HAUS5, HDAC3, HDGF, HERC5, HLA-DPA1, HLX,
HOXA6, HOXC6, HPRT1, IGSF9, IL17RD, ING3, IRF8, ITGA4, ITPA, JPH1, JPT1, KIF1C, L3MBTL3, LAMTOR1, LAMTOR2, LANCL2, LIMD1, LINS1, LUC7L2, LXN, LY6E, LYPD6, MAD2L1, MAP7D1, MBD3,
MBD6, MCM2, MCM6, MDH2, MED21, MEN1, MOB3B, MPPE1, MRPL24, MRPL49, MSN, MSTO1, MUS81, NALF2, NBL1, NBPF10, NBPF14, NDUFA11, NDUFS2, NHSL2, NIPAL1, NLE1, NME6, NOC2L, NOPCHAP1,
NRF1, NRP1, NSDHL, NUMBL, OAZ2, OBI1, OXNAD1, PABIR2, PARP1, PARS2, PAX6, PDZD11, PEF1, PGAM5, PHF5A, PKMYT1, PLCL2, PLK1, POLD3, POLDIP3, POLR2F, POMGNT1, POP1, POP5, POU3F1,
PPAN-P2RY11, PPIL6, PPP1CA, PPP1R14C, PRCC, PRDM4, PRELID1, PRKAG1, PRMT2IP, PRPF19, PRRG4, PRSS23, PSMD9, PYURF, R3HCC1, RAB39B, RAD18, RAD51D, RAD54L2, RAD9A, RBM4, RBM48, RCE1, RFC3, RFC5,
RFWD3, RHBDD2, RNASEH2B, RNASEL, RND3, RNF167, RPL15, RPL27A, RPL36A, RPS14, RPS27, SAC3D1, SALL3, SCAMP3, SDHC, SELENOM, SELENON, SEPTIN8, SETD7, SF1, SF3A1, SIRT1, SIX1, SLC10A4, SLC16A10,
SLC16A14, SLC16A9, SLC1A1, SLC25A17, SLC25A38, SLC25A44, SLC35B4, SLC3A2, SMIM30, SNX8, SOCS2, SP6, SPINT2, SRD5A3, STK11, STMP1, STOX2, STRAP, STRIP1, STXBP2, SYDE2, SZRD1, TAB1, TACO1, TAF6L,
TBC1D30, TBKBP1, TCEA2, TEDC2, TEX261, TICRR, TIMELESS, TIMM44, TKT, TLCD1, TLL2, TMCC3, TMEM115, TMEM134, TMEM161A, TMEM9, TOMM22, TP53, TRIM3, TRIM41, TRIM59, TRIP13, TRIR, TRMT1, TRUB2,
TSEN34, TSPAN12, TSPAN17, TTC4, TUSC2, UBALD1, UBE2D2, UBXN6, UGT8, UNC119B, UNC5B, UNC93B1, UNG, URGCP, USP1, VDR, WDR74, WDR82, XRCC3, YDJC, YIF1A, ZBTB3, ZFTA, ZNF180, ZNF185,
ZNF280C, ZNF283, ZNF316, ZNF317, ZNF391, ZNF717, ZNF74, ZNF75A, ZNF81, ZSCAN20, ZWINT

Targets supported by RNA-Seq (2786):
AAMDC, AAR2, ABCB8, ABCC4, ABCF2, ABCF2-H2BK1, ABCF3, ABHD11, ABHD14A, ABHD16A, ABHD17A, ABLIM2, ABT1, ACAD9, ACADL, ACHE, ACOT7, ACOXL, ACP6, ACSF3, ACTMAP, ACTR1A, ACTR3B, ACTR3C, ACTRT3,
ACVRL1, ADAM8, ADAMTS10, ADAMTS13, ADAMTS15, ADAMTS17, ADAMTS19, ADAMTS2, ADAMTS3, ADAMTSL3, ADAP2, ADAT3, ADCK1, ADCK2, ADGRA2, ADGRG2, ADM5, ADPRHL1, ADRA1B, ADRM1, AFAP1L1, AGAP3, AGAP9, AGBL5, AGPAT2,
AGPAT4, AGTRAP, AIP, AIRIM, AK2, AK5, AK8, AKR1B1, AKT1S1, ALDH16A1, ALDH1A2, ALDH3A1, ALG1, ALG12, ALG13, ALG14, ALG3, ALG5, ALG6, ALKAL1, ALKBH2, ALKBH3, ALKBH4, ALKBH7, ALOX5,
ALOXE3, ALS2CL, ALX1, ALX4, AMH, AMHR2, AMIGO3, AMMECR1, AMOTL1, ANAPC10, ANAPC15, ANAPC2, ANAPC5, ANGPT1, ANK1, ANKLE1, ANKRD13B, ANKRD18B, ANKRD24, ANKRD34A, ANKRD49, ANKRD54, ANKS3, ANKS6, ANO5,
ANTKMT, AP1S1, AP1S2, AP2M1, AP3B2, AP4M1, AP5S1, APBA3, APBB1, APBB3, APLN, APOO, APRT, ARAF, ARC, ARF5, ARFGAP2, ARFIP2, ARHGAP10, ARHGAP11B, ARHGAP22, ARHGAP28, ARHGAP31, ARHGAP33, ARHGAP8,
ARHGDIG, ARHGEF1, ARHGEF6, ARID3C, ARK2C, ARL10, ARL16, ARL17B, ARL3, ARL6, ARMC5, ARMC6, ARMC7, ARMCX6, ARMH4, ARPIN, ARRDC1, ASF1B, ASIC3, ASMTL, ASTE1, ATAD3B, ATAT1, ATF5, ATG10,
ATG101, ATG3, ATG7, ATOH8, ATOX1, ATP13A2, ATP1B2, ATP5F1D, ATP5MC1, ATP5MC3, ATP5ME, ATP5MF, ATP5MJ, ATP5PF, ATP5PO, ATP6V0B, ATP8B2, ATPAF2, ATPSCKMT, ATRAID, ATRIP, AURKAIP1, AURKB, AVEN, AZIN2,
B3GALT6, B3GAT3, B3GLCT, B3GNT4, B4GALNT3, B4GALT6, B4GALT7, B9D1, BABAM1, BACC1, BAD, BAG1, BAG6, BAK1, BANF1, BANP, BAP1, BARHL2, BARX1, BASP1, BATF3, BBLN, BBS4, BCAR1, BCAS2,
BCAS4, BCHE, BCKDHA, BCKDK, BCL2L12, BCL2L13, BCL6B, BCL7C, BCL9, BEGAIN, BEX2, BEX4, BFSP1, BICDL2, BICRA, BIN3, BLOC1S1, BMP1, BMP7, BMP8A, BMP8B, BMPER, BNIP1, BOC, BOLA1,
BOLA2, BOLA2B, BOP1, BORCS6, BORCS8, BORCS8-MEF2B, BRAT1, BRD9, BRF1, BRME1, BRMS1, BRSK1, BSG, BSPRY, BTN2A2, BTNL9, BUD31, BYSL, C10orf143, C11orf98, C12orf43, C16orf95, C19orf25, C19orf38, C19orf53,
C19orf73, C19orf81, C1orf122, C1orf159, C1orf21, C1orf216, C1orf35, C1orf52, C1orf53, C1orf54, C1orf74, C1QL1, C1QL4, C21orf58, C22orf23, C2CD3, C2CD4C, C2orf76, C2orf81, C3orf52, C3orf62, C4orf33, C6orf141, C8orf58, C8orf88,
CA12, CA5B, CABP1, CACFD1, CACHD1, CACNA1D, CACNA1G, CACNA1H, CACNA2D2, CACNB3, CACNG6, CACTIN, CALCB, CAMK1, CANT1, CAPN1, CAPN10, CARM1, CARMIL1, CARMIL3, CARS2, CATSPERH, CBFA2T3, CBLN1, CBR1,
CBR3, CBS, CBX7, CBY1, CC2D2A, CCBE1, CCDC102A, CCDC107, CCDC12, CCDC120, CCDC124, CCDC136, CCDC138, CCDC142, CCDC157, CCDC167, CCDC181, CCDC22, CCDC28B, CCDC30, CCDC51, CCDC66, CCDC71, CCDC74A, CCDC74B,
CCDC78, CCDC8, CCDC80, CCDC85B, CCDC86, CCDC92, CCHCR1, CCKBR, CCM2L, CCNF, CCNO, CCNQ, CCZ1, CD58, CD63, CD70, CD72, CD82, CD99, CDC20, CDC42EP1, CDC42EP2, CDC42EP3, CDC45, CDC7,
CDCA4, CDH2, CDH22, CDH23, CDH24, CDIPT, CDK20, CDK5, CDK5R2, CDKN2A, CDKN2C, CDPF1, CDR2L, CDX2, CELSR1, CENPH, CENPL, CENPM, CENPO, CENPP, CENPU, CENPW, CENPX, CEP112, CEP15,
CEP164, CEP19, CEP72, CERK, CERS1, CERS5, CFAP119, CFAP157, CFAP20DC, CFAP263, CFAP298-TCP10L, CFAP410, CFAP70, CFAP73, CFD, CGN, CHAC1, CHAF1B, CHCHD10, CHCHD3, CHCHD4, CHCHD5, CHCHD6, CHCHD7, CHERP,
CHFR, CHKB, CHKB-CPT1B, CHPF2, CHRDL1, CHRFAM7A, CHRM4, CHRNA3, CHRNA4, CHRNA5, CHRNA7, CHST8, CHTF18, CHTOP, CIAO2B, CIAO3, CIAPIN1, CIART, CILP2, CISD2, CITED1, CKB, CKLF-CMTM1, CKMT1A, CKMT1B,
CKS1B, CKS2, CLASRP, CLBA1, CLCC1, CLCN7, CLDN15, CLDN7, CLEC11A, CLMB, CLN5, CLN6, CLNS1A, CLPP, CLTA, CLTB, CMC1, CMC4, CMSS1, CNFN, CNIH2, CNIH3, CNIH4, CNNM3, CNOT10,
CNOT3, CNPY1, CNRIP1, CNTFR, CNTROB, COA3, COA4, COCH, COG4, COIL, COL11A2, COL13A1, COL26A1, COL4A3, COL4A4, COL5A1, COLEC12, COMMD4, COMMD5, COMMD9, COMP, COMTD1, COPE, COPRS, COPS6,
COPS9, COPZ1, COQ3, COQ4, COQ8B, CORO1B, CORO2B, CORO7, CORO7-PAM16, COTL1, COX14, COX17, COX4I1, COX5B, COX6A1, COX6B1, COX8A, CPEB1, CPLANE2, CPLX1, CPNE7, CPSF4, CPSF7, CPT1B, CR2,
CRABP2, CRACR2A, CRAMP1, CREB3, CREB3L1, CRELD2, CRHR1, CRMP1, CROCC, CRTC1, CRYGD, CSNK1G2, CSPG5, CSRP2, CSTF2, CT45A10, CTBP2, CTDP1, CTNS, CTPS1, CTRL, CTSO, CTSV, CTTNBP2, CTXN1,
CUTA, CWC15, CXCR4, CXXC1, CYB561A3, CYB561D2, CYB5D2, CYB5R5, CYC1, CYP26A1, CYP27B1, CYP27C1, CYP2J2, CYP2S1, CYP39A1, CYP4F22, CYREN, CYS1, DACT1, DACT3, DALRD3, DAPK2, DAPK3, DAXX, DBF4B,
DBP, DBR1, DCLRE1B, DCTPP1, DCUN1D2, DCXR, DDIT4L, DDN, DDRGK1, DDT, DDX11, DDX31, DDX41, DDX52, DEAF1, DEDD2, DENND3, DENR, DEPDC1, DEPTOR, DERL3, DESI2, DFFB, DGAT1, DGCR2,
DGCR6, DGCR6L, DGKZ, DHCR7, DHFR, DHPS, DHRS13, DHRS4, DHRS4L2, DHRS7B, DHX34, DIABLO, DIMT1, DIPK1B, DLGAP3, DLL1, DLL3, DLX1, DLX2, DLX4, DMAC1, DMBX1, DMC1, DMKN, DMPK,
DNAAF19, DNAAF3, DNAAF5, DNAAF8, DNAH1, DNAH10, DNAH11, DNAH14, DNAJA3, DNAJC19, DNAJC30, DNAL4, DNASE1L1, DNLZ, DNM3, DNPH1, DNTTIP1, DOC2A, DOHH, DOK1, DOK3, DOK7, DPCD, DPF1, DPF2,
DPF3, DPH2, DPH7, DPM2, DPP7, DRAP1, DRC3, DRG1, DRG2, DTNB, DTX2, DTYMK, DUS1L, DUSP15, DUSP22, DUSP23, DUSP28, DUSP7, DVL2, DXO, DYNC2I2, DYNLL1, DYNLT2B, DYNLT3, DZIP1L,
E2F4, E4F1, EBF4, ECEL1, ECI1, ECM1, ECSIT, EDARADD, EDC3, EDC4, EDF1, EDNRA, EED, EEF1A2, EEF1D, EEFSEC, EEIG2, EFCAB6, EFEMP1, EFHD1, EFNB1, EFNB3, EGFL7, EGFLAM, EHD4,
EHMT2, EID1, EID2, EIF1AX, EIF1B, EIF2B1, EIF2B2, EIF3G, EIF4EBP1, EIF4ENIF1, EIF5A, ELAC2, ELMO1, ELMOD3, ELOB, ELOF1, ELP5, ELP6, EMC3, EMC6, EMC9, EME2, EMID1, EMILIN3, EML1,
EMX1, EMX2, EN1, EN2, ENDOG, ENDOV, ENGASE, ENHO, ENKD1, ENO1, ENTREP1, ENTREP3, EOLA1, EOLA2, EPHA10, EPHA3, EPHA8, EPHB3, EPHB6, EPHX4, EPS8L1, ERAL1, ERCC1, ERCC2, ERCC6L,
ERFE, ERICH5, ERMARD, ERVK3-1, ESPNL, ESRRB, ESS2, ESX1, ETNK2, ETV2, EVA1B, EVC, EVI5L, EVL, EXO1, EXOG, EXOSC2, EXOSC4, EXOSC7, EYA2, EYA4, F12, F8A2, F8A3, FAAP100,
FADD, FAHD2A, FAHD2B, FAIM, FAM110B, FAM131B, FAM131C, FAM149A, FAM151B, FAM167A, FAM174C, FAM193A, FAM216A, FAM219A, FAM221A, FAM222A, FAM229B, FAM234A, FAM3A, FAM50A, FAM53A, FAM78A, FAM81A, FAM86B1, FAM86B2,
FAM89A, FAM89B, FANCB, FANCC, FANCE, FANCG, FAR2, FARSA, FBF1, FBLL1, FBLN2, FBXL18, FBXL19, FBXL2, FBXL6, FBXO32, FBXW12, FBXW5, FBXW8, FBXW9, FCSK, FDPS, FDX2, FEN1, FGD5,
FGF12, FGF9, FHIT, FHOD1, FHOD3, FIBCD1, FIBP, FIZ1, FKBP11, FKBP8, FKBPL, FKRP, FLAD1, FLRT1, FLT4, FLYWCH1, FLYWCH2, FMC1, FMC1-LUC7L2, FNDC10, FOSB, FOXB1, FOXD1, FOXD2, FOXD3,
FOXD4, FOXE1, FOXN4, FOXO6, FPGS, FPGT, FREM2, FRMD5, FRMPD3, FSD1, FUNDC1, FUT4, FUZ, FXN, FXR2, FXYD5, FZD2, FZD7, FZD8, FZD9, GABRD, GABRR2, GADD45GIP1, GAL, GALNS,
GALNT12, GALNT13, GALNT18, GALNT6, GALNTL6, GAR1, GARIN5A, GAS6, GASK1A, GATA2, GATA3, GBX1, GBX2, GCAT, GDF1, GDF6, GDPGP1, GEMIN2, GEMIN7, GEMIN8, GET3, GET4, GFER, GFPT2, GFRA1,
GFUS, GGA1, GGN, GINS2, GINS3, GIPC1, GIPC3, GJC2, GLA, GLB1L2, GLI2, GLI4, GLIPR2, GLIS1, GLMN, GLRB, GLT8D2, GMEB1, GMEB2, GMNN, GMPPB, GMPR, GNAI2, GNB1L, GNB3,
GNG11, GOLGA8H, GOLGA8K, GOLGA8T, GORASP1, GP1BA, GP1BB, GPANK1, GPATCH4, GPC1, GPC2, GPKOW, GPN2, GPR153, GPR161, GPR162, GPR50, GPS1, GPS2, GPX1, GPX4, GPX8, GRAMD1C, GRHPR, GRID2,
GRIK5, GRIN2C, GRINA, GRIP1, GRIP2, GRK2, GRK6, GSC, GSTM2, GSTP1, GSTZ1, GTF2F1, GTF2H4, GTF2IRD2B, GTF3C5, GTPBP1, GTPBP3, GTPBP6, GTPBP8, GTSE1, GUCY1B1, GUK1, GUSB, GYPC, H1-10,
H1-4, H2AC11, H2AC12, H2AC13, H2AC18, H2AC20, H2AC25, H2AX, H2AZ1, H2BC11, H2BC12, H2BC26, H2BC4, H3-3A, H3C12, H3C13, H3C15, H4C1, H4C11, H4C14, H4C15, H4C4, H4C8, HAND1, HAND2,
HAP1, HAPLN2, HAPLN3, HAS3, HAUS1, HAUS7, HAX1, HBQ1, HCFC1R1, HCN2, HDAC1, HDAC8, HDDC2, HDDC3, HDGFL2, HDHD5, HDX, HEMK1, HEMK2, HERC6, HES4, HES7, HEXD, HEYL, HGH1,
HGS, HIC2, HIGD2A, HIKESHI, HINT2, HIP1R, HLA-C, HLA-DMB, HLA-DOA, HLA-DPB1, HLA-DQB1, HLA-DRB1, HMBS, HMGN1, HMGN2, HMGN5, HMGXB3, HMX1, HNRNPM, HOMER2, HOMEZ, HOXA1, HOXA10, HOXA11, HOXA13,
HOXA5, HOXA7, HOXA9, HOXB2, HOXB3, HOXB4, HOXB5, HOXB6, HOXB7, HOXB8, HOXB9, HOXC10, HOXC11, HOXC13, HOXC4, HOXC5, HOXC8, HOXC9, HOXD10, HOXD11, HOXD13, HOXD3, HOXD4, HOXD8, HOXD9,
HPF1, HPGD, HPS1, HPS6, HRAS, HRK, HROB, HS3ST3A1, HSCB, HSD17B10, HSD17B6, HSF1, HSPA14, HSPA1B, HSPA2, HSPB8, HSPBP1, HTATIP2, HTR6, HTRA1, HTRA3, HUNK, HUS1, HYI, HYKK,
ICA1, IDH3B, IER5, IFFO1, IFI27L1, IFITM1, IFRD2, IFT122, IFT140, IFT172, IFT22, IFT27, IFT43, IFT46, IFT57, IFTAP, IGFBP2, IGSF8, IL11RA, IL18R1, IL4I1, ILKAP, IMMP1L, IMP4, IMPDH2,
INA, INO80B, INO80C, INO80E, INPP5E, INPP5J, INPPL1, INSYN1, INTS12, IPO4, IQCC, IQCE, IQCH, IQGAP3, IRAK1BP1, IRF2BP1, IRS4, IRX5, IRX6, ISCA2, ISL1, ISL2, ITFG2, ITGA2B, ITGA3,
ITGA5, ITGAE, ITGB3BP, ITPRIPL1, JAKMIP1, JCAD, JHY, JMJD4, JMJD7, JMJD8, JOSD2, JPH3, JRK, JTB, JUN, KANK3, KAT5, KATNAL2, KATNB1, KBTBD11, KCNAB3, KCNB2, KCNC4, KCND1, KCNG1,
KCNH2, KCNH4, KCNIP3, KCNJ11, KCNJ14, KCNJ4, KCNJ8, KCNK1, KCNK15, KCNK5, KCNN1, KCNQ1, KCNQ4, KCNS3, KCNT1, KCTD15, KCTD17, KCTD5, KCTD7, KDM2B, KDM4D, KDM5C, KDM8, KHDC1, KHDRBS3,
KHSRP, KIAA0825, KIF22, KIF26A, KIF7, KIF9, KIFAP3, KLC2, KLC3, KLF14, KLF4, KLHDC4, KLHL13, KLHL25, KLHL26, KLHL29, KLRG1, KLRG2, KNOP1, KPTN, KRABD3, KRI1, KRT10, KRTCAP2, KXD1,
L3MBTL2, LAMA1, LAMC3, LAMTOR4, LARP6, LAYN, LBH, LBHD1, LBX1, LCP1, LDHB, LDHC, LDOC1, LEMD2, LENG1, LETM1, LGI3, LHFPL6, LHX3, LHX4, LHX8, LIAT1, LIG1, LIN37, LIN9,
LINGO1, LIPE, LIPT2, LKAAEAR1, LLGL1, LMAN2, LMO1, LMOD1, LMTK3, LMX1B, LOXL1, LOXL2, LOXL3, LPAR3, LRCH2, LRFN1, LRFN4, LRGUK, LRP3, LRR1, LRRC14, LRRC24, LRRC26, LRRC34, LRRC37A3,
LRRC41, LRRC45, LRRC46, LRRC51, LRRC74BNL, LRRC75A, LRRC8C, LRRIQ1, LRRIQ3, LRRN2, LRSAM1, LRTOMT, LRWD1, LSM10, LSM2, LSM4, LSM6, LTB4R2, LTBP4, LTK, LTO1, LUC7L, LURAP1, LYPD1, LYPD6B,
LYRM2, LYRM9, LYSMD2, LZTFL1, LZTR1, LZTS1, MAB21L1, MACIR, MACROD1, MAD1L1, MAD2L2, MAF, MAFA, MAGEA10, MAGEA3, MAGEA6, MAGED2, MAGIX, MAGOHB, MAK, MAN2C1, MANBAL, MANF, MAP1S, MAP2K7,
MAP4K1, MAP6, MAP6D1, MAPK11, MAPK12, MAPK15, MAPK3, MAPKAPK2, MAPKAPK3, MARCHF9, MARVELD1, MAX, MAZ, MBD1, MBLAC1, MBOAT1, MCIDAS, MCM5, MCM9, MCOLN2, MCOLN3, MCRIP1, MCRIP2, MCRS1, MCTS2,
MDC1, MDGA2, MDP1, ME1, MEA1, MECP2, MECR, MED10, MED18, MED19, MED22, MED25, MED27, MED31, MEGF11, MEIS1, MEIS3, MEPCE, MESP2, METTL1, METTL13, METTL17, METTL25, MFAP2, MFSD12,
MFSD2A, MGARP, MGAT1, MGAT5B, MGLL, MGST3, MICAL3, MICALL1, MICOS13, MID1IP1, MID2, MIEF2, MIEN1, MIF, MIIP, MINDY4, MITF, MKS1, MLF1, MLF2, MLLT11, MLST8, MMAB, MMACHC, MMP24OS,
MMP25, MNS1, MNX1, MOB2, MOCS2, MORN1, MORN2, MOSPD1, MOXD1, MPDU1, MPI, MPND, MPP1, MPP2, MPP3, MPPED2, MPV17L2, MRAP2, MRC2, MRPL11, MRPL12, MRPL15, MRPL2, MRPL23, MRPL27,
MRPL28, MRPL3, MRPL37, MRPL38, MRPL4, MRPL40, MRPL41, MRPL48, MRPL52, MRPL53, MRPL54, MRPL55, MRPL58, MRPS11, MRPS12, MRPS18A, MRPS18B, MRPS18C, MRPS24, MRPS25, MRPS26, MRPS34, MRPS6, MRPS7, MRTO4,
MSANTD7, MSI1, MSRA, MSRB2, MSRB3, MSX2, MTA1, MTA2, MTBP, MTCH1, MTFP1, MTG1, MTG2, MTHFD2L, MTHFR, MTHFSD, MTMR1, MTMR14, MTMR8, MTX1, MUC1, MUC3A, MUTYH, MVB12A, MXD3,
MXD4, MYBBP1A, MYBL2, MYG1, MYL6B, MYOZ1, MYT1, MZF1, MZT1, MZT2A, MZT2B, N4BP3, NAA10, NAA38, NAA80, NABP2, NACA, NAF1, NAGA, NAIF1, NAPRT, NARF, NAT1, NATD1, NAXE,
NBDY, NBPF3, NBPF8, NCAPH2, NCKIPSD, NCOA5, NCOR2, NDOR1, NDST1, NDUFA13, NDUFA2, NDUFA3, NDUFA6, NDUFAF6, NDUFAF8, NDUFB10, NDUFB6, NDUFB7, NDUFB8, NDUFC1, NDUFC2, NDUFC2-KCTD14, NDUFS3, NDUFS5, NDUFS6,
NDUFS7, NDUFS8, NDUFV1, NDUFV3, NEBL, NECAB2, NECTIN3, NELFA, NELFB, NELFE, NEMP1, NEU3, NEURL4, NFATC1, NFATC4, NFKBIB, NFKBIL1, NGFR, NHLH2, NHP2, NICOL1, NID2, NKAIN1, NKD2, NKIRAS2,
NKPD1, NKX1-2, NKX2-4, NKX2-5, NKX2-8, NME2, NME3, NME4, NMRAL1, NMRK2, NMU, NOC4L, NOG, NOL12, NOL6, NOL7, NOP14, NOP16, NOP2, NOP53, NOTCH2NLA, NOTCH2NLB, NPAS1, NPDC1, NPHP1,
NPL, NPM3, NPPC, NPRL2, NPRL3, NPTX2, NQO2, NR0B1, NR3C2, NRARP, NRG2, NRIP3, NRXN2, NSUN5, NT5C, NT5C3B, NT5DC2, NTMT1, NTNG2, NTRK1, NUB1, NUBP2, NUDCD3, NUDT1, NUDT11,
NUDT12, NUDT14, NUDT16L1, NUDT17, NUDT2, NUFIP1, NUMA1, NUP62CL, NUP85, NUTM2A, NUTM2G, NVL, NXPH4, NXT1, NYNRIN, OAZ3, OBSCN, OCA2, ODAD2, ODAD3, ODF2L, OGDHL, OGFOD2, OLFM2, OLIG2,
OPA3, OPRD1, ORC1, OSBPL1A, OSCP1, OSGEP, OSR2, OSTN, OTOG, OTUB2, OTUD5, OTUD6B, OTULINL, OVCA2, OVGP1, P2RX2, P2RY11, P3H2, PA2G4, PABIR3, PABPC4L, PADI2, PAFAH1B3, PAGR1, PAK1,
PAK4, PALD1, PALM, PAM16, PAMR1, PANX2, PAPLN, PAQR6, PARVB, PASK, PATZ1, PAX2, PAX3, PAX9, PAXX, PBX4, PCBP3, PCDH10, PCDH20, PCDHGA11, PCNT, PCSK5, PDCD2, PDCD2L, PDE4A,
PDE6D, PDE9A, PDGFRL, PDIA2, PDK2, PDLIM3, PDLIM4, PDLIM7, PDP1, PDPN, PDSS1, PDX1, PDZD4, PELP1, PEMT, PER1, PES1, PET100, PEX10, PEX11G, PEX14, PEX16, PEX7, PFAS, PFDN5,
PFKL, PFN1, PGAP3, PGBD1, PGLS, PGM5, PGP, PHACTR3, PHB1, PHB2, PHC1, PHF8, PHKG2, PHOSPHO1, PHPT1, PHYHD1, PIAS4, PICK1, PIERCE1, PIGL, PIGO, PIGT, PIGW, PIGY, PILRB,
PIM3, PIN1, PIP5KL1, PITX2, PITX3, PJA1, PKDCC, PKIB, PKN1, PKN3, PLA2G12A, PLA2G6, PLA2G7, PLAAT1, PLAC1, PLAT, PLCB2, PLCB4, PLD3, PLD6, PLEKHG1, PLEKHG3, PLEKHG4, PLEKHO1, PLGRKT,
PLK5, PLP2, PLPP4, PLPPR2, PLPPR3, PMF1, PMF1-BGLAP, PML, PMPCA, PNKP, PNMA3, PNMA6A, PNO1, PNPLA4, POC1A, PODXL2, POLA1, POLA2, POLD1, POLD2, POLE4, POLG, POLM, POLN, POLR1C,
POLR1H, POLR2A, POLR2G, POLR2I, POLR2J, POLR2J2, POLR2J3-UPK3BL2, POLR2K, POLR2L, POLR3D, POLR3H, POLR3K, POM121, POM121C, POMC, POMGNT2, POMP, POMT1, POMT2, POMZP3, POP7, POPDC3, POU4F1, PPAN, PPARG,
PPCDC, PPDPF, PPIE, PPIH, PPM1F, PPM1J, PPM1M, PPM1N, PPOX, PPP1R12C, PPP1R14A, PPP1R14B, PPP1R16A, PPP1R16B, PPP1R1A, PPP1R35, PPP2R3B, PPP2R5B, PPP2R5D, PPRC1, PPT2, PQBP1, PRADC1, PRAF2, PRAME,
PRDM11, PRDM13, PRDM5, PRDX4, PRELID3A, PRICKLE3, PRIMA1, PRKAB1, PRKCG, PRKCH, PRKCQ, PRKCSH, PRKD1, PRKG1, PRKRIP1, PRKX, PRMT2, PRMT7, PROCR, PRODH, PROK2, PROSER2, PRPF31, PRPF40B, PRPH,
PRPS1, PRPS2, PRR12, PRR14, PRR19, PRR22, PRR35, PRR36, PRR5-ARHGAP8, PRR5L, PRRC2A, PRRT3, PRRT4, PRRX2, PRSS16, PRSS27, PRTFDC1, PSEN2, PSENEN, PSKH1, PSMB10, PSMB7, PSMD3, PSMD6, PSMG3,
PSMG4, PSRC1, PSTK, PSTPIP2, PTCD1, PTDSS2, PTGES, PTGES2, PTGIS, PTH1R, PTMA, PTMS, PTRH1, PTRHD1, PTTG1, PUSL1, PWP2, PXMP2, PYCR1, PYCR3, PYGO1, QPCT, QRFPR, QSOX1, QTRT1,
QTRT2, RAB1B, RAB24, RAB34, RAB38, RAB3IL1, RAB40A, RAB9B, RABAC1, RABEP2, RABGGTA, RABL2A, RABL2B, RABL6, RAC3, RAD23A, RAD54L, RADIL, RADX, RAE1, RAET1G, RAI2, RALGDS, RAMACL, RAMP1,
RAMP2, RANBP1, RANBP17, RANGAP1, RANGRF, RAPGEF3, RARG, RASA4, RASA4B, RASEF, RASGEF1C, RASGRP2, RASIP1, RASSF1, RAVER1, RBIS, RBM10, RBM11, RBM14-RBM4, RBM38, RBM42, RBMS3, RBMX, RBMX2, RBPMS2,
RCBTB2, RCC1, RCC1L, RCL1, RCN3, RDH13, RDM1, RECQL4, REEP4, RELT, REPS1, RERG, RET, REX1BD, REXO1, RFC2, RFESD, RFT1, RFX1, RFX2, RFX5, RFXANK, RGCC, RGS10, RGS16,
RGS20, RGS9, RHBDD3, RHBDL3, RHEB, RHOT2, RHOV, RHOXF1P3, RHPN1, RIBC1, RIBC2, RIMBP3, RING1, RIPK4, RITA1, RLIG1, RLN2, RMP64, RNASEH2C, RNASEK, RNASEK-C17orf49, RND2, RNF113A, RNF121, RNF126,
RNF135, RNF166, RNF185, RNF187, RNF215, RNF220, RNF227, RNF32, RNF40, ROBO2, ROBO3, ROPN1L, ROR1, ROR2, RPA1, RPA3, RPAP1, RPF1, RPL10, RPL18, RPL21, RPL22L1, RPL24, RPL26, RPL26L1,
RPL28, RPL29, RPL30, RPL32, RPL35, RPL36, RPL38, RPL39, RPL39L, RPL41, RPL7, RPL7A, RPL8, RPL9, RPLP0, RPP21, RPP25, RPP25L, RPP30, RPRM, RPRML, RPS10, RPS11, RPS15, RPS16,
RPS17, RPS18, RPS19, RPS19BP1, RPS2, RPS26, RPS3A, RPS4X, RPS5, RPS6KA2, RPS6KB2, RPS8, RPS9, RPSA, RPUSD1, RPUSD2, RRP12, RRP9, RRS1, RSPH9, RTBDN, RTEL1, RTL5, RTL8A, RTL8C,
RTN4R, RUNDC3A, RUNX1T1, RUSF1, RUVBL1, RUVBL2, RXRG, S100A10, S100A11, S100A13, SAE1, SAMD11, SAMD13, SAMD14, SAMD4B, SAMD5, SAMM50, SAP30, SARM1, SARS2, SATB1, SAXO4, SAXO5, SAYSD1, SBF1,
SBK1, SCAF1, SCAMP4, SCAND3, SCARF2, SCLT1, SCMH1, SCN4A, SCN5A, SCNM1, SCO2, SDC3, SDK1, SDK2, SDR39U1, SDSL, SEC14L2, SEC31B, SECTM1, SELENOH, SELENOO, SELENOS, SEMA3E, SEMA6C, SENP3,
SEPTIN1, SEPTIN3, SEPTIN5, SERF1A, SERF1B, SERHL2, SERP2, SERTAD4, SETD1A, SETD4, SETDB1, SETMAR, SF3A2, SF3B2, SF3B4, SF3B5, SF3B6, SFMBT2, SFXN4, SGF29, SGMS2, SGSM1, SGSM3, SGTA, SH2B2,
SH2D3C, SH3BP5L, SH3GL1, SH3GLB2, SH3PXD2B, SHARPIN, SHISA2, SHISA3, SHISA5, SHISA8, SHISAL1, SHISAL2B, SHKBP1, SHLD1, SHLD3, SHOX2, SHQ1, SIGIRR, SIGMAR1, SIM1, SIM2, SIMC1, SIPA1, SIRT6, SIVA1,
SIX2, SKOR1, SLC12A8, SLC12A9, SLC13A4, SLC18B1, SLC19A1, SLC1A5, SLC24A4, SLC25A11, SLC25A14, SLC25A19, SLC25A21, SLC25A23, SLC25A26, SLC25A48, SLC25A53, SLC27A3, SLC27A4, SLC2A12, SLC35E4, SLC35F1, SLC39A13, SLC39A8, SLC44A2,
SLC4A3, SLC52A2, SLC6A15, SLC75A1, SLC7A3, SLC7A8, SLC9A5, SLC9A8, SLIT3, SLX4, SLX9, SMARCB1, SMG5, SMG6, SMG8, SMIM10, SMIM10L2A, SMIM10L2B, SMIM12, SMIM19, SMIM45, SMO, SMPD2, SMPDL3B, SMTNL2,
SNAPC4, SNCA, SNCB, SNRNP25, SNRNP40, SNRNP70, SNRPA, SNRPB, SNRPC, SNRPD2, SNRPE, SNRPF, SNRPG, SNTA1, SORBS3, SOWAHA, SOX15, SOX2, SOX3, SOX7, SP9, SPA17, SPACA6, SPACA9, SPATA17,
SPATA24, SPATA2L, SPATA33, SPATA6, SPATC1L, SPDL1, SPDYE2, SPEF1, SPEG, SPHK2, SPIN2B, SPNS1, SPNS2, SPOCD1, SPOCK3, SPOUT1, SPRY3, SPSB4, SPTBN4, SPX, SRA1, SRF, SRM, SRPX, SRRM3,
SRRT, SRSF4, SRSF9, SSC5D, SSNA1, SSR4, SSRP1, ST20-MTHFS, ST3GAL3, ST6GALNAC5, STAC, STAC2, STAG2, STAMBPL1, STARD5, STEAP1B, STEEP1, STIMATE, STIMATE-MUSTN1, STIP1, STK10, STK11IP, STK25, STMN3, STMND1,
STOML1, STOML2, STON1, STS, STUB1, STUM, STX5, STYXL1, SUGP1, SULF2, SULT2B1, SULT4A1, SUMO3, SURF2, SURF6, SUSD5, SUV39H1, SVEP1, SWSAP1, SYCE2, SYCP2L, SYK, SYMPK, SYN2, SYNDIG1,
SYNGR1, SYNJ2BP-COX16, SYP, SYPL2, SYS1-DBNDD2, SYT12, SYT15B, SYT2, SYT3, SYT6, SYT7, SYT9, SYTL3, SYTL4, TACC3, TADA3, TAF1C, TAF5L, TAFAZZIN, TAGLN2, TAMM41, TANGO6, TARBP2, TATDN3, TBC1D10A,
TBC1D3L, TBL3, TBX1, TBX18, TBX2, TBX20, TBXA2R, TCAP, TCEAL3, TCEAL8, TCEAL9, TCEANC, TCEANC2, TCF19, TCF24, TCF7L1, TCOF1, TCTN1, TEAD2, TECPR1, TECR, TECTA, TEDC1, TEFM, TELO2,
TEN1, TENT5B, TEPSIN, TERF2, TESK1, TESMIN, TEX22, TEX264, TEX30, TFAP2A, TFAP2C, TFIP11, TFPT, TGIF2-RAB5IF, THAP10, THAP3, THAP4, THBS3, THBS4, THOC3, THOC5, THOC6, THOC7, THSD1, THTPA,
THUMPD2, TIGD4, TIGD5, TIGD6, TIGD7, TIMM10B, TIMM13, TIMM17B, TIMM29, TIMM8A, TIMM8B, TINCR, TIPIN, TK1, TLE2, TLE3, TM2D1, TMA7, TMED1, TMED3, TMED9, TMEM100, TMEM102, TMEM106C, TMEM11,
TMEM120B, TMEM121, TMEM121B, TMEM126B, TMEM129, TMEM132E, TMEM160, TMEM163, TMEM164, TMEM17, TMEM171, TMEM175, TMEM177, TMEM179, TMEM179B, TMEM185A, TMEM185B, TMEM201, TMEM203, TMEM205, TMEM208, TMEM218, TMEM222, TMEM223, TMEM229A,
TMEM234, TMEM250, TMEM255A, TMEM255B, TMEM258, TMEM266, TMEM39B, TMEM42, TMEM47, TMEM63C, TMEM70, TMEM74, TMEM79, TMEM80, TMEM86A, TMEM8B, TMIE, TMLHE, TMOD1, TMSB15A, TMSB15B, TMSB4X, TMUB1, TNFRSF13C, TNNI3,
TNNT1, TOE1, TOM1L2, TOMM40, TOMM40L, TOMM5, TONSL, TOP3B, TOR2A, TOX, TOX2, TP53I11, TP53I13, TP73, TPD52L1, TPGS1, TPPP3, TPRA1, TRA2B, TRABD, TRABD2B, TRAF2, TRAF5, TRAFD1, TRAIP,
TRAP1, TRAPPC1, TRAPPC12, TRAPPC2, TRAPPC2L, TRAPPC6A, TRAPPC9, TRDMT1, TRERF1, TREX2, TRIM11, TRIM16, TRIM45, TRIM46, TRIM62, TRIM65, TRIM68, TRIM7, TRIM9, TRMO, TRMT10C, TRMT112, TRMT2A, TRMT2B, TRMT44,
TRMT61A, TRMT9B, TRMU, TRNAU1AP, TROAP, TRPM4, TSACC, TSC22D3, TSC22D4, TSEN2, TSFM, TSHZ3, TSLIG3C, TSLP, TSNAXIP1, TSPAN10, TSPAN11, TSPAN15, TSPAN18, TSPAN2, TSPO, TSR2, TSR3, TSSC4, TTC12,
TTC5, TTLL12, TUBB2B, TUBB4A, TUBB6, TUBG1, TUBGCP2, TUBGCP6, TUSC1, TUSC3, TUT1, TWIST1, TXN2, TXNDC17, TXNL4A, TXNRD2, TYW2, U2AF1, UBAC1, UBB, UBE2E2, UBE2G2, UBE2J2, UBE2L3, UBE2S,
UBE3D, UBL4A, UBL5, UBL7, UBXN1, UBXN11, UCK1, UFC1, UFD1, UGT3A2, ULBP3, ULK3, UNC45A, UNCX, UPK1B, UPK3BL1, UPP1, UQCC2, UQCC4, UQCC5, UQCR10, UQCR11, UQCRHL, UQCRQ, URB1,
USE1, USH1C, USP18, USP39, USP44, USP5, UTF1, UTP14A, UTP25, UTP4, UTS2R, UXT, VAC14, VARS1, VAV1, VAX1, VAX2, VBP1, VCF2, VEGFB, VEGFC, VGLL2, VGLL3, VILL, VIPR1,
VKORC1, VPS16, VPS25, VPS28, VPS35L, VPS37B, VPS37C, VPS51, VPS72, VRK3, VSTM4, VWA5B2, VWDE, WAS, WASHC1, WDR18, WDR24, WDR25, WDR4, WDR45, WDR46, WDR54, WDR62, WDR76, WDR77,
WDR83, WDR90, WDTC1, WHR1, WIPF3, WNT3A, WNT4, WNT5B, WNT9A, WSCD1, WT1, WWC1, XK, XKR6, XPA, XRCC1, XTBD1, YARS2, YBEY, YBX1, YBX3, YIF1B, YIPF2, YJU2B, YKT6,
YRDC, YY2, ZBED5, ZBTB17, ZBTB24, ZBTB45, ZBTB8B, ZC3H10, ZC3H12B, ZC3H3, ZC3HC1, ZC4H2, ZCCHC10, ZCCHC12, ZCCHC18, ZDHHC11B, ZDHHC12, ZDHHC16, ZDHHC22, ZDHHC24, ZFAT, ZFP28, ZFP64, ZFPL1, ZFPM2,
ZFTRAF1, ZFYVE28, ZIC2, ZIC3, ZIC5, ZKSCAN4, ZMAT5, ZMIZ2, ZMYND10, ZMYND19, ZNF155, ZNF16, ZNF169, ZNF17, ZNF175, ZNF177, ZNF197, ZNF212, ZNF213, ZNF215, ZNF22, ZNF227, ZNF239, ZNF250, ZNF263,
ZNF276, ZNF287, ZNF296, ZNF302, ZNF319, ZNF32, ZNF324B, ZNF335, ZNF341, ZNF346, ZNF35, ZNF385B, ZNF395, ZNF408, ZNF414, ZNF416, ZNF420, ZNF423, ZNF425, ZNF444, ZNF446, ZNF45, ZNF470, ZNF48, ZNF485,
ZNF488, ZNF492, ZNF497, ZNF500, ZNF511, ZNF518B, ZNF521, ZNF526, ZNF527, ZNF530, ZNF536, ZNF559, ZNF567, ZNF576, ZNF579, ZNF580, ZNF582, ZNF583, ZNF584, ZNF585A, ZNF586, ZNF589, ZNF593, ZNF593OS, ZNF628,
ZNF629, ZNF649, ZNF653, ZNF668, ZNF672, ZNF688, ZNF689, ZNF691, ZNF70, ZNF707, ZNF726, ZNF746, ZNF747, ZNF76, ZNF764, ZNF768, ZNF771, ZNF774, ZNF777, ZNF778, ZNF782, ZNF784, ZNF787, ZNF793, ZNF821,
ZNF829, ZNF837, ZNF862, ZNHIT1, ZNRD2, ZP3, ZSCAN21, ZSCAN22, ZSCAN25, ZSWIM6, ZYX
